Organism: Homo sapiens
Source: Harmonizome dataset HuGE Navigator Gene-Phenotype Associations
Set type: phenotype
Association: gene-phenotype associations by automated GWAS curation
Measurement: genetic association by text-mining

Genes (10):
- ATP13A2 (ATPase cation transporting 13A2)
- HJV (hemojuvelin BMP co-receptor)
- TFR2 (transferrin receptor 2)
- APOE (apolipoprotein E)
- HAMP (hepcidin antimicrobial peptide)
- SLC40A1 (solute carrier family 40 member 1)
- TF (transferrin)
- HMOX1 (heme oxygenase 1)
- HFE (homeostatic iron regulator)
- NOTCH3 (notch receptor 3)

Gene list: Iron Metabolism Disorders
